Organism: Nakaseomyces glabratus CBS 138
Source: Gene Ontology annotations
Aspect: cellular component
Evidence codes: IEA electronic annotation

Genes annotated directly (1):
- VMA13 (H(+)-transporting V1 sector ATPase subunit H): part of, IEA

GO term: vacuolar proton-transporting V-type ATPase, V1 domain
The V1 domain of a proton-transporting V-type ATPase found in the vacuolar membrane.
Identifier: GO:0000221
Synonyms: vacuolar hydrogen ion-transporting ATPase V1 domain
Parent terms: is a proton-transporting V-type ATPase, V1 domain; part of vacuolar proton-transporting V-type ATPase complex
